Organism: Homo sapiens
Source: Enrichr library Rare Diseases AutoRIF ARCHS4 Predictions
Set type: genes associated with a disease
Resource: https://amp.pharm.mssm.edu/geneshot/

Genes (200):
PXDN CDC42BPB COL6A2 SH3PXD2B ACTN1 DAB2 THBS2 COL16A1 CCN1 PODN IGFBP6 FKBP9 CD81 SELENON ATP2B4 TSPAN4 LTBP1 GNG12 ISLR GALNT2 C1R PTK7 ZNF469 THBS1 EFEMP2
ARHGEF17 PCOLCE H6PD AFAP1 MYL9 OSMR WNT5B MYOF CCN2 NIBAN2 CDH11 NUCB1 MMP14 COL4A2 TNS2 MYLK NEK7 ECE1 SDF4 PCDHGB5 CKAP4 FNDC3B LMO7 FRMD6 FSTL1
CHPF PLOD1 TEAD1 MYO1C ZC3H7B JCAD SCARF2 SHC1 CAV1 ITGA11 POFUT2 ADAM33 PXDC1 MXRA5 CCDC80 ITGBL1 LGALS1 COL5A1 ADAMTS2 NID2 STC2 MYH9 ADAMTS12 LOXL2 ELN
ZCCHC24 SSC5D SERPINH1 LTBP2 SEC61A1 COL12A1 BGN GPC1 FBLN2 EPAS1 EHD2 RECK TLN1 SYDE1 CEMIP PRRX2 SLC39A7 LASP1 ADGRA2 CD151 KANK2 SH3PXD2A RRBP1 PAMR1 VASN
GREM1 TUBB6 MFAP5 EVC SLIT3 CREB3L1 CYTH3 MXRA8 CD248 CLMP C1S VEGFC NTN4 CAVIN1 GAS6 FBN1 RRAS CALU EMILIN1 HTRA1 PDLIM7 NID1 BMP1 SNX33 ABL1
LAMB1 P3H3 LOX ALDH1L2 MARVELD1 COL1A2 CRIM1 LOXL1 TAGLN SMTN COPZ2 TGFB1I1 TWIST2 COL6A3 TIMP2 COL1A1 MRC2 VCL LAMB2 FKBP10 SEC24D TPM2 DDR2 ITGB5 PDGFRB
IGFBP4 TPM4 CYB5R3 PRRX1 RAB11FIP5 SLC12A4 LMNA CHPF2 COL3A1 SORBS3 CYBRD1 FBLN1 TRAM2 FN1 CNOT12 MMP2 SLC39A13 FBLN5 PARVA HEG1 FLNA KIRREL1 NFATC4 LAMC1 SPARC
CTHRC1 ANTXR1 CLIC4 TNS3 RCN3 ANGPTL2 MRGPRF LAMA2 LRP1 ADAM9 MFGE8 NDST1 FERMT2 ITGB1 HDLBP EXT1 CRTAP CDC42EP1 LRRC32 FAM114A1 CALD1 IGFBP7 COL6A1 LAMA4 COL5A2

Gene list: Ehlers-Danlos syndrome
